# Polycystic Liver Disease

Organism: Homo sapiens
Source: Harmonizome dataset DisGeNET Gene-Disease Associations
Set type: disease
Association: gene-disease associations curated from genetic association studies
Measurement: genetic association by data aggregation from genome-wide association and other genetic association studies

Genes (38):
ADCY5, ALG8, ALG9, B9D1, B9D2, CC2D2A, CDC25A, CDC25C, CEP290, CEP55, CSPP1, FBN1, FGF23, GANAB, GPBAR1, GPLD1, HDAC6, LRP5, MKS1, NXN, PKD1, PKD2, PKHD1, PRKCSH, PRKD1,
RASGRF1, RPGRIP1, RPGRIP1L, SEC61B, SEC63, SIL1, SST, TCTN2, TMEM107, TMEM216, TMEM231, TMEM67, WDPCP

Link: https://www.disgenet.org/browser/0/1/0/C0158683
